Transcription factor: RREB1 (ras responsive element binding protein 1)
Species: Homo sapiens
Database: ChEA3 tissue library, all tissues
Content: genes co-expressed with the factor in samples of this tissue

Co-expressed genes (300):
SMG1, ITPR2, SRCAP, CIITA, WASH5P, POLR2J3, RUNX1, UBR4, TRIM56, SRRM2, REL, EP300, MAVS, CFLAR, KDM2A, KMT2D, TNRC18, MDM4, MED13L, SMG1P1, ATXN7, AFF1, AKAP13, SIPA1L3, RNF169,
PLEKHM1P1, MLXIP, MPV17L, NFAT5, UTRN, BIRC6, SMG1P3, ACOT11, ELK4, VPS13D, ARID1B, KMT2C, TYRO3P, SYNE3, SULT1A1, DNM2, TEP1, PLD1, MACF1, LRRFIP1, CDK12, CCDC125, ANKLE2, TMEM63A, PHC3,
GPR35, SFI1, SZT2, FOSL2, VPS13C, HIVEP1, RP11-124L9.2, H6PD, NCKAP1L, LIMD1, SFT2D2, VMP1, SPN, CICP14, NR2C2, ETV6, FAM241A, SMCR8, LRBA, RBM15, SPG11, FOXK1, CREBBP, DOCK8, CHD2,
ATXN3, LENG8, MYO15B, RNF213, TRRAP, B4GALNT2, PHF12, CPT1A, ATP8B4, DNHD1, LPP, SP1, KHNYN, ATP9B, PIEZO1, HELZ, SSH1, SEC16A, TRAPPC10, DDI2, RP11-10O17.1, RASEF, USP24, LLNLF-173C4.1, CLK3,
DOCK2, PLCG2, BLOC1S6, KMT2B, CDKL1, ARID1A, RBM33, TTC7A, CREB3L2, PCSK7, URB1, SETD1B, ACSF3, DENND3, RP11-225N10.3, KCNC4, KIAA1671, VPS13B, HIPK1, IRF2BP2, RILPL2, BMP2K, OGT, SMARCA2, FRK,
EHMT1, MYO9B, WDR81, RPTOR, NFKBIZ, MYO18A, ESYT2, SPDYE16, ENOSF1, NUFIP2, HLA-DQA1, BRD2, ARIH1, RP11-958N24.1, NUMA1, SULT1B1, ATP11B, HECTD4, ZC3HAV1, HTT, ETS2, GOLGA8N, HELB, RP11-206L10.2, AHR,
MAP3K1, DIDO1, NR4A1, EPPK1, HAPSTR1, PSD4, GAK, ANKRD30BL, CYB5R4, ALPK1, SP100, KIAA1328, KYNU, ARL17A, MED13, NPLOC4, KAT6A, HUWE1, APOL4, ZNF592, PATJ, NUTM2G, TRIM38, HERC1, PER1,
AHNAK, MGA, AP000769.1, ECHDC2, DNAH1, FUT4, COL27A1, NFIC, USF1, BAZ2A, TLE3, FLCN, CRYBG1, STAT6, ZNF609, ZBED6, IRAK3, MED12, EHBP1L1, MYB, TET2, CLN5, TIGD1, CLIP1, LNPEP,
MEF2D, FBRS, WNK1, ARFGEF2, LRRC37A, DYRK1A, ACIN1, RALGAPA2, CCDC88C, SLC12A6, TET3, HNF4A, NCOR2, EP400, PCNX2, ERVW-1, MLLT6, LRRC37A4P, TMPPE, TMEM45A, CH507-42P11.8, RAI1, MYORG, NUP214, DCUN1D3,
CYP3A5, ANKRD28, TTLL3, GRAMD4, UGGT1, TBC1D8, PIK3CG, RPAP2, MTHFR, PCNX1, MBNL1, DSP, MYCBP2, NOTCH2NLA, ELF1, TACC1, NLRC5, SH3TC1, MARCKSL1P1, CUX1, ZFYVE26, SF1, TRIM66, CEP350, RNF43,
RP11-488L18.4, TOR1AIP2, DMXL1, PKD1P1, ITSN2, TRIB1, KLLN, NSD1, ADAMTSL4, FNDC3B, AVL9, ERBB3, BRWD3, ATXN1L, NBPF10, EMB, B4GALT1, UBR5, CCDC57, SLC26A1, PRMT2IP, MACROH2A1, MORC4, MAN2C1, PGPEP1,
HNRNPA1P54, DENND4C, YPEL2, STARD9, MIA2, ASXL2, N4BP2L2, RELT, WDFY4, NADSYN1, USP36, ATM, MAP3K5, ZNF746, OTUD4, AGO2, MTHFD2P1, TNS1, ZFC3H1, ZNF66, PTBP3, APOL6, AP000925.2, GCM1, STAG3L5P
